Disease: Kearns-Sayre syndrome
Species: Homo sapiens
Database: GenCC gene-disease validity submissions
Identifier: MONDO:0010787

Genes (1):
- RRM2B (ribonucleotide reductase regulatory TP53 inducible subunit M2B): supportive (autosomal recessive, Orphanet) PMID:21378381
